multiple alae WBPhenotype:0001704
Caenorhabditis elegans, WormEnrichr library RNAi Phenotypes WormBase 2018

Set type: genes associated with a phenotype

Genes (16):
ptr-4, grd-4, grd-2, wrt-4, ptr-3, wrt-7, ptr-17, qua-1, wrt-1, col-19, grd-5, grd-10, Y49E10.4, ptr-1, hog-1, grd-8
